# regulation of muscle contraction (GO:0006937)

Organism: Caenorhabditis elegans
Source: WormEnrichr library GO Biological Process GeneRIF
Set type: genes linked to the term through PubMed papers that mention both

Genes (15):
- ric-3 (Resistance to inhibitors of cholinesterase protein 3)
- ceh-28 (Homeobox protein ceh-28)
- sup-37 (C2H2-type domain-containing protein)
- hmr-1 (Cadherin-related hmr-1)
- ina-1 (Integrin alpha ina-1)
- lem-2 (LEM protein 2)
- dgn-1 (Dystroglycan 1)
- slo-1 (BK channel;Calcium-activated potassium channel slo-1)
- sax-7 (Fibronectin type-III domain-containing protein;Neuroglian)
- rhgf-2 (DH domain-containing protein)
- cpna-1 (Copine family protein 1)
- egl-2 (Potassium voltage-gated channel protein eag)
- unc-87 (Protein unc-87)
- emr-1 (Emerin homolog 1)
- let-502 (Rho-associated protein kinase let-502)
